Phenotype: intracellular transport: abnormal
Species: Nakaseomyces glabratus CBS 138
Database: Candida Genome Database phenotype annotations
Description: Transport of substances within cells.

Genes whose perturbation gives this phenotype (1):
- FTR1 (high-affinity iron permease FTR1): reduction of function, haploid, classical genetics, localizes to the ER rather than the vacuole, unlike WT PMID:37490387; reduction of function, haploid, classical genetics, localizes to the PM but not the vacuole, unlike WT PMID:37490387
